microRNA set: AGUAUUG
Species: Mus musculus
Database: miEAA, miRBase Seed family mature

microRNAs (1):
- mmu-miR-503-3p
